# RNA polymerase I transcription regulator complex

Organism: Sus scrofa
Source: Gene Ontology annotations
Aspect: cellular component
Evidence codes: IEA electronic annotation

A transcription factor complex that acts at a regulatory region of a gene transcribed by RNA polymerase I.

Genes annotated directly (2):
- TAF1B (TATA-box binding protein associated factor, RNA polymerase I subunit B): part of, IEA
- TAF1A (TATA-box binding protein associated factor, RNA polymerase I subunit A): part of, IEA

Further genes annotated to more specific terms (2):
- TAF1C (TATA-box binding protein associated factor, RNA polymerase I subunit C)
- TAF1D (TATA-box binding protein associated factor, RNA polymerase I subunit D)

Identifier: GO:0000120
Parent terms: is a transcription regulator complex; is a nuclear protein-containing complex; part of nucleolus
Child terms with annotated genes: RNA polymerase transcription factor SL1 complex (4); RNA polymerase I core factor complex (2)
